Compound: IRIGENOL
Species: Homo sapiens
Database: Probes & Drugs

Targets (16):
- ALDH1A1 (aldehyde dehydrogenase 1 family member A1): biochemical pActivity 4.6
- ALOX15 (arachidonate 15-lipoxygenase): biochemical pActivity 5.0
- APEX1 (apurinic/apyrimidinic endodeoxyribonuclease 1): biochemical pActivity 6.4
- BLM (BLM RecQ like helicase): biochemical pActivity 4.95
- CYP3A4 (cytochrome P450 family 3 subfamily A member 4): biochemical pActivity 4.6
- FBXO3 (F-box protein 3): biochemical pActivity 5.3
- HPGD (15-hydroxyprostaglandin dehydrogenase): biochemical pActivity 5.15
- HSD17B10 (hydroxysteroid 17-beta dehydrogenase 10): biochemical pActivity 4.8
- KDM4E (lysine demethylase 4E): biochemical pActivity 5.55
- KMT2A (lysine methyltransferase 2A): biochemical pActivity 4.55
- MAPT (microtubule associated protein tau): biochemical pActivity 5.35
- MEN1 (menin 1): biochemical pActivity 4.55
- PTPRS (protein tyrosine phosphatase receptor type S): biochemical pActivity 6.3
- RECQL (RecQ like helicase): biochemical pActivity 5.9
- RGS17 (regulator of G protein signaling 17): inhibitor; biochemical pActivity 4.33
- TDP1 (tyrosyl-DNA phosphodiesterase 1): biochemical pActivity 6.55
